# Acquired Hypogammaglobulinemia

Organism: Homo sapiens
Source: Enrichr library DisGeNET
Set type: genes associated with a disease
Resource: https://www.disgenet.org

Genes (85):
- IL21 (interleukin 21)
- TERT (telomerase reverse transcriptase)
- RAG2 (recombination activating 2)
- IL5 (interleukin 5)
- ICOS (inducible T cell costimulator)
- SWAP70 (switching B cell complex subunit SWAP70)
- UCHL1 (ubiquitin C-terminal hydrolase L1)
- RAG1 (recombination activating 1)
- TP53 (tumor protein p53)
- ASCC1 (activating signal cointegrator 1 complex subunit 1)
- IRF4 (interferon regulatory factor 4)
- FCGR2B (Fc gamma receptor IIb)
- TLR9 (toll like receptor 9)
- CD40 (CD40 molecule)
- XIAP (X-linked inhibitor of apoptosis)
- TNF (tumor necrosis factor)
- BTK (Bruton tyrosine kinase)
- IFNK (interferon kappa)
- FCGR3A (Fc gamma receptor IIIa)
- IGAD1 (immunoglobulin A (IgA) deficiency susceptibility 1)
- CLEC16A (C-type lectin domain containing 16A)
- TNFSF13 (TNF superfamily member 13)
- FOXP3 (forkhead box P3)
- CD81 (CD81 molecule)
- BCL2 (BCL2 apoptosis regulator)
- CD40LG (CD40 ligand)
- DUSP5 (dual specificity phosphatase 5)
- HLA-C (major histocompatibility complex, class I, C)
- FCGR2C (Fc gamma receptor IIc (gene/pseudogene))
- IL2 (interleukin 2)
- BCL6 (BCL6 transcription repressor)
- IL4 (interleukin 4)
- IL2RA (interleukin 2 receptor subunit alpha)
- CCL19 (C-C motif chemokine ligand 19)
- CD19 (CD19 molecule)
- ANP32B (acidic nuclear phosphoprotein 32 family member B)
- DAP (death associated protein)
- SERPINA1 (serpin family A member 1)
- ITK (IL2 inducible T cell kinase)
- CCR7 (C-C motif chemokine receptor 7)
- CR2 (complement C3d receptor 2)
- IL6 (interleukin 6)
- FCGR2A (Fc gamma receptor IIa)
- LTA (lymphotoxin alpha)
- BLNK (B cell linker)
- BLK (BLK proto-oncogene, Src family tyrosine kinase)
- IFNA13 (interferon alpha 13)
- LBR (lamin B receptor)
- RTEL1 (regulator of telomere elongation helicase 1)
- CTLA4 (cytotoxic T-lymphocyte associated protein 4)
- CAMLG (calcium modulating ligand)
- FCGR3B (Fc gamma receptor IIIb)
- FCN2 (ficolin 2)
- HLA-DQB1 (major histocompatibility complex, class II, DQ beta 1)
- SH2D1A (SH2 domain containing 1A)
- IFNA1 (interferon alpha 1)
- VAV1 (vav guanine nucleotide exchange factor 1)
- LRBA (LPS responsive beige-like anchor protein)
- FCGRT (Fc gamma receptor and transporter)
- TNFRSF13C (TNF receptor superfamily member 13C)
- TNFSF13B (TNF superfamily member 13b)
- NFKB2 (nuclear factor kappa B subunit 2)
- ITGAX (integrin subunit alpha X)
- HFE (homeostatic iron regulator)
- MGMT (O-6-methylguanine-DNA methyltransferase)
- NLRP12 (NLR family pyrin domain containing 12)
- IGHV3-75 (immunoglobulin heavy variable 3-75 (pseudogene))
- SLC3A2 (solute carrier family 3 member 2)
- NEIL1 (nei like DNA glycosylase 1)
- TCOF1 (treacle ribosome biogenesis factor 1)
- APCS (amyloid P component, serum)
- TNFRSF13B (TNF receptor superfamily member 13B)
- CD38 (CD38 molecule)
- IL10 (interleukin 10)
- MBL2 (mannose binding lectin 2)
- CYP21A2 (cytochrome P450 family 21 subfamily A member 2)
- ISG20 (interferon stimulated exonuclease gene 20)
- ARHGEF7 (Rho guanine nucleotide exchange factor 7)
- PTPRC (protein tyrosine phosphatase receptor type C)
- SBDS (SBDS ribosome maturation factor)
- MS4A1 (membrane spanning 4-domains A1)
- NOD2 (nucleotide binding oligomerization domain containing 2)
- NFKB1 (nuclear factor kappa B subunit 1)
- IKZF1 (IKAROS family zinc finger 1)
- IFNG (interferon gamma)
